Organism: Sus scrofa
Source: miEAA, miRBase Family precursor

microRNAs (2):
- ssc-mir-374a
- ssc-mir-374b

microRNA set: mir-374
